PIM3 (Pim-3 proto-oncogene, serine/threonine kinase)
Homo sapiens, PTMsigDB

Category: kinase substrate sites from in vitro kinase-to-phosphosite screens

Substrates and sites (84):
- PRRC2B (proline rich coiled-coil 2B): S1132
- ZNF326 (zinc finger protein 326): S91
- HNRNPL (heterogeneous nuclear ribonucleoprotein L): S291
- CKB (creatine kinase B): S128
- HNRNPK (heterogeneous nuclear ribonucleoprotein K): S393; S396
- HSPB1 (heat shock protein family B (small) member 1): S83
- FAF1 (Fas associated factor 1): S582
- SNRPA1 (small nuclear ribonucleoprotein polypeptide A'): S226
- ALDOA (aldolase, fructose-bisphosphate A): S346; T65
- HSPA4 (heat shock protein family A (Hsp70) member 4): S76
- CNOT2 (CCR4-NOT transcription complex subunit 2): S242
- NASP (nuclear autoantigenic sperm protein): S598
- MCM6 (minichromosome maintenance complex component 6): S271
- NDRG1 (N-myc downstream regulated 1): S249
- NUCLEOLIN (nucleolin multifunctional protein): T464
- ACTB (actin beta): S365
- PARP1 (poly(ADP-ribose) polymerase 1): S274
- RPL32 (ribosomal protein L32): S105
- EIF5B (eukaryotic translation initiation factor 5B): S183
- Q5VTE0: S396
- RPS14 (ribosomal protein S14): S114; T140
- PDE12 (phosphodiesterase 12): S98; S103
- MAP7D1 (MAP7 domain containing 1): S116
- NACC1 (nucleus accumbens associated 1): S330
- GIT1 (GIT ArfGAP 1): S592
- PGD (phosphogluconate dehydrogenase): S116
- FASN (fatty acid synthase): S265; S1997
- CARS1 (cysteinyl-tRNA synthetase 1): S117
- PLIN3 (perilipin 3): S93; S163
- TLE3 (TLE family member 3, transcriptional corepressor): S197
- PABPC1 (poly(A) binding protein cytoplasmic 1): T379
- RPL13 (ribosomal protein L13): S97
- MTHFD1 (methylenetetrahydrofolate dehydrogenase, cyclohydrolase and formyltetrahydrofolate synthetase 1): S318
- PIKFYVE (phosphoinositide kinase, FYVE-type zinc finger containing): S307
- HNRNPUL1 (heterogeneous nuclear ribonucleoprotein U like 1): S398
- GTF2F1 (general transcription factor IIF subunit 1): T156
- EIF3E (eukaryotic translation initiation factor 3 subunit E): S442
- FLNA (filamin A): S1301
- DNPEP (aspartyl aminopeptidase): S383
- UBA1 (ubiquitin like modifier activating enzyme 1): S980
- WARS1 (tryptophanyl-tRNA synthetase 1): S422; S351
- SRRM2 (serine/arginine repetitive matrix 2): S2453
- CCT2 (chaperonin containing TCP1 subunit 2): S143
- EIF4A1 (eukaryotic translation initiation factor 4A1): S300
- SET (SET nuclear proto-oncogene): S141
- ARFIP2 (ARF interacting protein 2): S222
- AIFM1 (apoptosis inducing factor mitochondria associated 1): S112
- HSP90B1 (heat shock protein 90 beta family member 1): S551
- PAK2 (p21 (RAC1) activated kinase 2): S152
- SF3A2 (splicing factor 3a subunit 2): S153
- FKBP15 (FKBP prolyl isomerase family member 15): S946
- CTNND1 (catenin delta 1): S230
- TRIM28 (tripartite motif containing 28): S471
- PARD3 (par-3 family cell polarity regulator): S837
- PSME3IP1 (proteasome activator subunit 3 interacting protein 1): S17
- CCT3 (chaperonin containing TCP1 subunit 3): S420
- STRIP1 (striatin interacting protein 1): S335
- RPS25 (ribosomal protein S25): S74
- TOP2A (DNA topoisomerase II alpha): S1469
- SPAG9 (sperm associated antigen 9): S183; S190
- RREB1 (ras responsive element binding protein 1): S1167
- HNRNPAB (heterogeneous nuclear ribonucleoprotein A/B): S242
- MYCBP2 (MYC binding protein 2): S3505
- DFFA (DNA fragmentation factor subunit alpha): S28
- COLGALT1 (collagen beta(1-O)galactosyltransferase 1): S616
- DOCK7 (dedicator of cytokinesis 7): S1392
- CDK12 (cyclin dependent kinase 12): S1053
- NSUN2 (NOP2/Sun RNA methyltransferase 2): S558
- UBE4B (ubiquitination factor E4B): S23
- CAPN2 (calpain 2): S462
- MKI67 (marker of proliferation Ki-67): S648; S299
- FXR2 (FMR1 autosomal homolog 2): S603
- SLC3A2 (solute carrier family 3 member 2): S296
- PA2G4 (proliferation-associated 2G4): S267; S383
- LMNA (lamin A/C): S12; T10
- DPF2 (double PHD fingers 2): S151
- EIF4B (eukaryotic translation initiation factor 4B): S406
- METTL1 (methyltransferase 1, tRNA methylguanosine): S27
- NDRG3 (NDRG family member 3): S245
- MAGED2 (MAGE family member D2): S246
- IRGQ (immunity related GTPase Q): S538
- OSTF1 (osteoclast stimulating factor 1): S202
- RPS3 (ribosomal protein S3): S104
- TARS1 (threonyl-tRNA synthetase 1): S39; S702
